Organism: Saccharomyces cerevisiae S288C
Source: Saccharomyces Genome Database phenotype annotations

Genes whose perturbation gives this phenotype (1):
- SUL1 (sulfate permease): unspecified, classical genetics PMID:7616962

Phenotype: resistance to chemicals: increased (sodium chromate | sodium selenate)
Parent terms: is a resistance to chemicals: increased
